Organism: Homo sapiens
Source: ChEA3 tissue library, urinary
Content: genes co-expressed with the factor in samples of this tissue

Co-expressed genes (300):
ZNF45, ZNF227, ZNF569, ZFP30, ZNF30, ZNF155, ZNF221, ZNF146, RFX6, ZNF749, LIG3, TASOR2, ZNF420, UBA2, ZNF260, KLHL15, EDRF1, ZNF507, ZNF529, BEND3, ZNF573, GPR63, CCSAP, CCNT1, DCP2,
ZNF711, ZNF543, COCH, MSH6, ERI2, FANCM, RFC3, BEND4, NUP155, FAM184A, RBM15, TMPO, CHD8, ZNF222, DNA2, TRIM9, SYT9, ZNF180, RBM12, ZNF614, ANAPC1, BLM, RBM12B, TBX18, MRPS30,
RLIM, DPY19L3, ORC3, AC005307.3, CHML, ZKSCAN2, ZNF226, PANK3, RIF1, XPO4, GTF3C3, SUV39H2, IRS4, RNGTT, ZBTB39, FAXC, ZNF678, KIF5C, SMG8, ALG10B, XPO5, SLF1, ZNF461, TMEM170B, BRIP1,
NOL11, TICRR, POLA1, PRKDC, PALB2, NUP58, ZNF875, ZNF181, FANCI, TXNDC16, HEATR6, VWDE, MCM3, FAM169A, ZBTB24, SCML1, YTHDC2, SRSF1, FANCB, NUP133, LIN28B, MTMR7, PDCD11, SLC35F1, NSD1,
G2E3, ZNF594, RAD1, SLC30A10, FBXL21P, FANCD2, SRPK1, SASS6, JADE3, LSM11, METTL3, TLX1, NDC1, PM20D2, PARPBP, MIER3, ZNF510, KNTC1, PTCD3, USP9X, MED12L, ZNF567, TPP2, RP6-24A23.6, TCERG1,
NCR3LG1, RBAK, TTK, GAPDHS, RTTN, CCDC138, AARS2, NPTX1, MDN1, ZBTB33, TRMT11, MTMR4, BRCA2, TOP3A, CENPF, ZDBF2, EPHA7, SLFN11, FIRRM, KRR1, FIGNL1, ADAMTS20, ZNF398, WDR33, ZNF223,
WRN, ZNF845, ZNF551, PHIP, NOL4, MAP3K7, MYBBP1A, CDK1, TOP2A, ZNF286A, RP11-313C15.2, LONRF2, ZNF8-ERVK3-1, ZNF416, ZNF530, TRMT5, KIF23, MCM9, TDP1, GTF3C4, ADNP2, ALG10, HASPIN, NELL2, FZD3,
POLR1B, SRSF2, ZSCAN12, ARL5B, NUP88, ADGRV1, KIF20B, KCNG3, RAB39A, RP11-746P2.3, ASCC3, LARS1, TSR1, TXLNG, USP45, DOP1A, KBTBD6, ACACA, POLE2, GTF3C1, SENP1, URB2, KPNB1, ESPL1, HSPA14,
EIF4A1, HAUS5, SKP2, MASTL, ALMS1, C5orf34, ORC2, PPM1E, ZNF138, ZNF304, KNL1, DCLRE1A, CHRFAM7A, VRK1, ZNF790, SACS, POLR3E, KLHL23, RASL10B, ELOA, NOP56, SOCS4, SCML2, TNFRSF11A, ZNF234,
MTX3, USP37, LRRC9, ZNF235, DEPDC1, CCNC, ATAD2, ZNF772, IGF2BP1, SIX4, ZNF112, TTF2, DIS3L, TFAM, PDK3, DHX57, ZNF256, NAA25, WDCP, FEM1B, NEMP1, CEP295, BUB1B, MSH2, NCAPD3,
AQR, CCDC15, RABEP1, DICER1, ELL3, GEMIN4, WDR75, PEX1, SELENOI, DEPDC1B, ABCB10, ZNF887P, SMC1A, EME1, SMAD5, EXOSC10, LEMD3, WDHD1, PHKA1, ZNF473, NOC3L, RP11-536P16.5, NLE1, KLHL11, ANKRD27,
XPO1, ZNF417, RMND5A, CPAP, WDR36, CAND1, ZNF780B, ZNF776, CREBZF, ZNF224, TARBP1, ZNF536, SYNCRIP, SPEN, ZNF792, ZBED4, CEP72, PDCD2L, PAX3, PRPF39, XK, GEN1, NUP50, DHX15, FBXO28

Transcription factor: ZNF607 (zinc finger protein 607)
